Set: Mouse 270 ProS
Species: Mus musculus
Database: Enrichr library Allen Brain Atlas 10x scRNA 2021
Set type: marker genes of a cell type
Resource: https://portal.brain-map.org/

Up-regulated or higher (673):
Prr12, 5730455P16Rik, Mecr, Ppp1r8, Emc2, Ak1, Tpr, Nat14, Crocc, Eno1, Pdgfc, Zcchc10, Zc3h4, Uhrf2, Tug1, Triqk, Acox1, Wdr83, Acly, Nr1d2, Cul1, Tmem260, Ccng1, Synrg, Fars2,
Ndufb11, Fbxl20, Rpl23a, Tmem91, Sos1, Jarid2, Tbc1d23, Sf3a1, Cyfip1, Elp4, Far2, Mirg, Gpr173, Angel2, Gpatch1, Ivd, Smu1, Ophn1, U2surp, Jazf1, Brms1l, Taf1b, Rptor, Nfs1, Tox2,
Drg1, Myef2, Parp8, Dstn, Tnpo2, Als2, Mtmr4, Atg7, Mrps10, Sos2, Rexo4, Cox5b-ps, Yeats2, Sin3b, Thoc2, Armcx4, Cradd, Nol6, Dcaf5, Cog4, Ncapd3, Pdss2, Micu1, Agpat4, Dnal1,
Kpna4, Chic2, Cep78, Lcmt1, Tcp11l1, Ints7, Odf2, Lifr, Babam2, Rad17, Ccdc112, Kdm6a, R3hcc1l, Rbm5, Cfap300, Slc7a6os, Mrps34, Gpn1, Tasor, Wdr43, Ift80, Ilf3, Nipsnap1, Ireb2, Sil1,
Rpl36al, Smim26, Usp27x, Eef1b2, Ubap2, Zdbf2, Nicn1, Nek9, Ascc3, Armc8, Lrig2, Ppp2r3a, Adamts2, Mtmr3, Ccdc148, Supt3, Dnajc8, Dhx30, Tmt1a, Ythdf3, Mapkap1, Nup153, Tmem175, Tsc1, Pigu,
Spata6l, Med24, Suco, Garem1, Fam98a, Cfap36, Traf3, Immp2l, Tbc1d32, Stk39, Cdc27, Pakap, Thoc2l, Zfp692, Sae1, Rfc1, Fcho2, Tnrc6a, Rhot1, Ehmt1, Wdr44, Rab8b, Rsl1d1, Ssb, Plxnc1,
Adcy6, Kdm2a, Dhx29, Tmem165, Stxbp4, Ckap5, Ppp2r5b, Cnot6l, C2cd2, Rab3gap1, St7, Cep112, Gfm2, Sec31a, Zmiz2, Nme7, Dnajc24, Ep300, Tasor2, 4833439L19Rik, Psma3, Gpatch2, Glod4, Rab39a, Ppp6r3,
Ints9, Pip4k2a, Rnf123, Fam217b, Eif2s3x, Zbtb11, Xbp1, Naaladl2, Mettl16, Plekha1, Ankib1, Yme1l1, Zfp644, Rsbn1, Rad54l2, Adamtsl1, Mblac2, Zfp60, Whr1, Rngtt, Arid4a, Zfr2, Dpm2, Ift74, Npat,
Usp7, Rnf168, Gm15398, Ebpl, Ccnt1, Mttp, Gpbp1, Imp4, Chd2, Rbm10, Sec63, Fhit, Nin, Dph6, Paxx, Blcap, Klhl22, Crppa, Med25, Mrpl33, Pibf1, Nfx1, Cog3, Pcca, Dtd1,
Btf3l4, Cops3, Spen, Stard7, Lsm14a, Smarca4, Elf2, Kcnh3, Ankfy1, Tsr2, Wapl, Anapc5, Pals1, Sgce, Rps18-ps6, Flot2, Fip1l1, Ndufaf7, Erh, Ndufa3, BC005561, Ar, Mrpl42, Dcun1d5, Insig2,
Zfp91, Map3k12, Manf, Dhdds, Macroh2a1, Yipf5, Carf, Chd8, Sclt1, Scaf4, Pnpla7, Mier3, Atg10, Zmym3, Stip1, Cep295, Prpsap1, Tax1bp1, Dcaf8, Cwc15, Adcy5, Tnrc18, Drp2, Atxn7l1, Apex2,
Tasp1, Naa40, Tpp1, Ubr7, Lrrn3, Ap1g1, Thada, Ckmt1, Nono, Rplp2, Hnrnpm, Tmem35a, Saysd1, Rspo3, Xist, Dnajb12, Stx5a, Mto1, Mtfp1, Mrps18a, Snapc3, Chic1, Doc2b, Ist1, Unc5a,
Dio3, CYHR1, Sdf2, Slc25a14, Rgmb, Dop1a, Kat6b, Sec22a, Cnbd2, Mga, Rapgef1, Actr10, Zfp532, Wdr73, Tceanc2, Brd8, Naa38, Tdrkh, Aldh3a2, Cul5, Ubxn6, Golga4, Ppm1g, Hnrnpll, Slc38a9,
Chordc1, Zmym1, Silc1, Uba1, Gon4l, Kansl1l, Rpl31, Atg9a, Fam133b, Gm8186, Yipf1, Bcl2l1, Crkl, Snrpn, Dnajc3, Gstz1, Ubald1, Afg1l, Pink1, Poldip3, Mpv17l, GM26561, Cbfa2t2, Rgs19, Dnajc11,
Efnb2, Rfwd3, Ndufa1, Tnpo1, Atp6v1h, Rbck1, Taf13, Cdk13, Ypel5, Gm14399, Tial1, Ddhd2, Tmem33, Nek1, P4ha1, Plekha6, Scarb1, Tpbg, Prr14l, Kctd6, Zfp667, Psmd14, Prpf4b, Mettl23, Nudt16l1,
Ino80d, Rnf185, Gm44644, Ctdspl2, Wnk3, Slc30a6, Picalm, 6030458C11Rik, Mmd2, Rmnd5a, Pacrg, Riok3, Ufd1, Rps15a, Grk3, Pcyt2, Zfp120, Slc35a1, Eif3k, Armh3, Zc3h7a, Mapda, Dmac2, Ccdc71, Klhl24,
B230217C12Rik, Vcpip1, Tia1, Slc25a17, Ecsit, Akap13, Exosc7, Setx, Atp5mk, Pnck, Washc4, Srsf6, Utp14a, Get4, Coq8b, 2610037D02Rik, Wdr13, Psmb2, A830031A19Rik, Chd1, Bmal2, Clk4, Cep250, Lrrn2, Casd1,
Cacul1, Camkmt, Mdn1, GM26835, Mapk1ip1, Lmtk3, Cdadc1, Sptbn4, Snx16, Polr2a, Mrpl10, Vcp, Slc17a5, Sacm1l, Trmt10a, Lztfl1, Ccnd1, Txndc11, Pcgf6, Polr1a, Rasa1, Fnbp1, Nfatc3, Rcor3, 5031425E22Rik,
Cstf2, Zdhhc1, Phc2, Fam117b, Gm21992, Malsu1, Cep350, Ccdc30, Htra2, Cpeb2, Paxip1, Ssbp4, Fxr2, Inpp5b, Supt6, Gpkow, Vbp1, Kdm5b, Ttc8, Tcaim, Ndn, Ankrd10, Armcx1, Trim28, Rpl15,
Acbd6, Catspere2, Usp37, Glt1d1, Cdk8, Elavl1, Cdc73, Snx1, Zfp788, Ttll5, Bphl, Eif4b, Inafm2, Mbip, Slc43a2, Nckap5, Prkdc, Bloc1s2, Cnot10, Gpd1, Ssx2ip, Gmds, Plekha7, Tspan9, Scand1,
Carnmt1, Pigyl, Gramd1a, Ago1, Fam120b, Arfgap1, Hectd1, Rragb, Fktn, Fam193a, Ube2q1, Gm15446, Copg2, Timm17a, Ipo5, Pet100, Zfp292, Dusp11, Cwc22, Slc6a15, Ralgps2, Klhl13, Hnrnph3, Bcas2, Zfp236,
Zranb3, Ulk4, Cfap54, Sfswap, Thumpd3, Parg, Hap1, Ccnl2, Icam5, Psmd11, Abhd17c, Ctcf, Slc44a1, Nexmif, Them4, Gripap1, Mrpl21, C9orf72, Stim1, Supt16, Zscan18, Mamld1, 1600020E01Rik, Marchf3, Ankhd1,
Uvrag, Gtf2e1, Qtrt1, Cdk7, Vma21, Hint3, Tbck, Smim14, AI314180, Vkorc1l1, Fpgt, Ksr1, Lclat1, Cand1, Timm23, Zfp799, Amz1, Slc50a1, Syn3, Tubb4b, Alkbh1, Cox17, Dis3l2, Fgd4, Dyrk1a,
Dync2h1, Zfp422, Nars2, Mau2, Hmgcll1, Rnf216, Gtf3c4, Cbll1, Armc9, Nagk, Ep400, Ddx10, Xrn1, Wwp2, Nr2c2, Ahdc1, Fbxo36, Klhl12, Klhl15, Stx8, Usp11, Cebpzos, Dync2i2, Zfhx2, Gm9801,
Slf2, Efcab8, Gskip, Ide, Mrpl1, Farsa, Map2k6, Zfp932, Creld1, Ppp4r4, Golga5, Taok2, Akt1, Pou2f1, Eif1a, Ezh1, Ipo7, Ccdc6, Zfp260, Pex1, Epm2a, Dnajc18, Traf3ip2os1, Rab5c, Smurf2, Prdm10,
Spast, Sh3bp5, Ppp6r2, Stam2, Ccar1, Eefsec, Ranbp17, Ccdc92, Trpm7, Shoc2, Golga1, Cd46, Dalrd3, Kansl3, Slc7a6, Gprasp3, Ttc4, Pcdh1, Shtn1, Zzef1, Ap1b1, Snrpa, Sarnp, Rundc3b, Wdr6,
Ccnl1, Ufsp2, Setd1b, Tmem242, Pofut1, Dnmt1, Dctn6, Pfkm, Zfp282, Dpf2, Socs2, Gan, Asxl1, Thrap3, Rgp1, Gm38393, Rufy1, Nxf1, Rif1, Wdr37, Abcg1, Sf1

Down-regulated or lower (6):
- Alcam (activated leukocyte cell adhesion molecule)
- Asap1 (ArfGAP with SH3 domain, ankyrin repeat and PH domain1)
- Mef2c (myocyte enhancer factor 2C)
- Nsg1 (neuron specific gene family member 1)
- Robo2 (roundabout guidance receptor 2)
- Spock1 (sparc/osteonectin, cwcv and kazal-like domains proteoglycan 1)
